Organism: Homo sapiens
Source: Harmonizome dataset DisGeNET Gene-Disease Associations
Set type: disease
Association: gene-disease associations curated from genetic association studies
Measurement: genetic association by data aggregation from genome-wide association and other genetic association studies

Genes (10):
- F10 (coagulation factor X)
- F3 (coagulation factor III, tissue factor)
- MMP9 (matrix metallopeptidase 9)
- F13A1 (coagulation factor XIII A chain)
- NBEAL2 (neurobeachin like 2)
- F2 (coagulation factor II, thrombin)
- LPA (lipoprotein(a))
- F13B (coagulation factor XIII B chain)
- TNFSF14 (TNF superfamily member 14)
- MMP2 (matrix metallopeptidase 2)

Gene set: Factor Xiii Deficiency
OMIM mapping confirmed by DO. [SN]. (Human Disease Ontology, DOID_2211)
Link: https://www.disgenet.org/browser/0/1/0/C0015530
